GO term: folic acid catabolic process
Species: Escherichia coli K-12
Database: Gene Ontology annotations
Description: The chemical reactions and pathways resulting in the breakdown of folic acid, pteroylglutamic acid.
Identifier: GO:0046657
Synonyms: folate catabolic process; folate catabolism; folic acid breakdown; folic acid catabolism; folic acid degradation; vitamin B9 catabolic process
Parent terms: is a folic acid-containing compound catabolic process; is a water-soluble vitamin catabolic process; is a dicarboxylic acid catabolic process; is a folic acid metabolic process
Aspect: biological process
Evidence codes: IBA biological aspect of ancestor; IDA direct assay; IGI genetic interaction

Genes annotated directly (2):
- abgA (p-aminobenzoyl-glutamate hydrolase subunit A): acts upstream of or within, IGI with pabA PMID:9829935 | involved in, IDA PMID:20190044; IBA
- abgB (p-aminobenzoyl-glutamate hydrolase subunit B): acts upstream of or within, IGI with pabA PMID:9829935 | involved in, IDA PMID:20190044; IBA

Complexes and other annotated entities (1):
- p-aminobenzoyl-glutamate hydrolase complex: involved in, IDA PMID:20190044
